# 22q13.3 Deletion Syndrome

Organism: Homo sapiens
Source: DisGeNET, all sources
Class: Disease or Syndrome

Score 0.3 or more (2):
SHANK3, INS

Score below 0.1, mostly text-mined (13):
ARSA, HTC2, CACNA1C, CLK2, IGF1, NOTCH1, PSD, SHANK2, MAPK8IP2, SHANK1, MBD5, PNPLA3, KANSL1

UMLS: C1853490
